Organism: Homo sapiens
Source: ChEA3 tissue library, retina
Content: genes co-expressed with the factor in samples of this tissue

Co-expressed genes (299):
FABP1, CLCA1, SI, UGT2A3, AFP, DNAJB3P, OLFM4, FGG, CRIP1P1, AC009286.1, UGT2B17, FGB, APOBEC1, APOA4, EPS8L3, BCRP9, TPRX1P1, GSX1, TM4SF5, GUCA2A, DMBT1, INS, ADAMDEC1, RP4-801G22.2, MUC13,
TSPAN8, OTC, CLRN3, AGR3, MEP1A, FGA, DRC1, ALDOB, GPC3, APOA1, ISOC1, SRMP1, BTNL3, GCG, CDH17, KCNK16, AC005033.6, EPCAM, AC073135.7, SEPTIN14P13, SEPTIN14P3, SEPT14P9, RBP2, RNF186, VTA1P1,
CCKAR, HMGB3P13, URAD, AC010525.5, IFNA10, RP11-478B11.2, C3orf85, CCKBR, RP11-341D18.6, NAT2, OR8G5, VN1R10P, FOXA2, GC, B3GAT2, VWA3A, TKTL1, HOXC4, DKK2, RP11-642E20.3, TRBV22OR9-2, BRD9P1, DYNLT5, CTD-2564P9.3, SERPINA4,
LL22NC03-24A12.9, AC000041.8, CFAP52, CYP26B1, RP11-569D9.5, PDE6H, IQCF4P, TAFA4, AC006994.3, HOXB1, PHGR1, AC005777.3, CCDC140, STAT4, GNGT2, AIM2, RP11-1259L22.2, CFAP126, RP11-598D12.2, U66059.29, OR10Q1, GNAI3, RP11-407N17.3, C7, APOC3,
KRTAP3-2, XRCC4, TFF3, MTTP, UCMA, RP1-154J13.2, RAD1P2, ASH2LP1, RNF212, PRR15L, AGR2, ARHGAP42P1, C7orf33, EGR2, HOXB8, RNFT1P3, PNLIPRP2, CYP2C19, EGFLAM, AC009336.19, DPY19L1, RPGR, TRGV2, PCDHB2, NFKBIZ,
PCDHA6, RABL3, DUTP3, BMS1P9, OPRD1, RP11-648M2.1, TM4SF20, RP11-1223D19.2, RP11-1099M24.7, RP11-302F12.1, CELA3A, PSKH2, HOXD1, GLYATL1, RSPH4A, CDHR1, PSIP1, MTND3P23, SEMG1, KRTAP5-5, LMAN1L, RP11-379K17.5, CDADC1, RP11-655M14.14, ZNF702P,
SLC26A3, APOB, HES2, CNGA3, AC114973.1, APOA2, DQX1, ATP5PBP2, MREG, RD3, PKIB, IRX6, RP11-622J9.1, ARHGAP42, PCDHA12, PRKAR2B, RP11-350D17.3, LGALS4, TRBVA, PRSS58, CCL11, TRIM10, RP3-354J5.3, PCDHB16, RNF11,
HOXA5, SPATA46, TSLIG1, RP11-724O16.1, IFT57, RP11-560I19.2, CH17-260O16.1, RCAN3, RP4-743O11.1, DZIP3, GUCY2C, RP11-540B6.3, TAPT1, RGPD2, GIPC2, JAM2, RP3-481A17.1, ARB2A, HIGD1AP6, RP11-160C18.2, CREB3L3, LEMD1, COX5BP7, CERKL, MPP4,
RPL34P22, MYO3B, ARMH3, UQCRBP3, RP11-143N13.4, RFX4, MT-ATP8, RP11-30M20.1, MT-ND4L, CDIN1, HOXA4, CLCN3, CEP19, ISCA1P6, PI15, AP000860.2, EPS8, COL3A1, BRMS1L, GREM2, PIERCE2, ARL5C, AC135999.2, KCNN3, AC072052.7,
PPP1R17, ENPP7P7, WASF3, EGR1, NIFKP8, LLNLF-187D8.1, CDCA3, SKAP1, KRT20, BLOC1S2, TRIM40, CLMN, PPP2R5E, HOXB9, ODAD4, MT-ND2, EOGT, RCBTB1, TBX10, RP11-400G3.5, CTD-2526A2.5, SPRYD7, CLDN2, SVOP, RP11-215D10.1,
NOS1AP, RP11-536C10.12, CSTP1, NIPAL2, DHRS7, C1orf226, UBE2J1, BNIP5, CH17-140K24.5, ZDBF2, RPL12P37, PPP1R3E, CCNB3, CCDC144NL, ZNF326, BMS1P13, PDC, CLDN6, CCDC82, COX11P1, UBA3, MRPS17P9, SIGLEC12, SOAT2, TPD52,
NPS, CTD-3074O7.7, RP11-20I20.1, TRAPPC13P1, SLCO6A1, RP4-595K12.2, RASGRF2, FSTL5, IHH, TRIM44, SEMA4B, CTB-127M13.1, TSPAN19, NLK, SCG3, OR11N1P, ZNF474, CST8, PPP1R21, FOXA3, TLK1, PROK1, RP5-1136G2.1, BTBD1

Transcription factor: ISX (intestine specific homeobox)
